cortex of cerebellar hemisphere
Mus musculus, Enrichr library Allen Brain Atlas

Set type: genes expressed above or below the brain average in a brain structure
Resource: http://www.brain-map.org/

Up-regulated or higher (301):
A2m, A4gnt, Ablim1, Acot2, Acsbg1, Adgrf2, Aff1, Ahr, Als2, AMELY, Ankrd53, Dao, Apex2, Appl2, Arap1, Arhgap31, Arhgap33, Arhgap5, Arl11, Asb2, Asph, Astn2, Atn1, Atp2a3, Atp2b3,
Atxn7l1, B3galnt2, B3gnt5, Bcar1, Bdkrb1, Bhlha9, Boc, Btg1, C15ORF27, C15ORF41, C1ORF21, C1ORF233, C3ORF58, C9ORF131, Ca4, Cadm3, Card6, Casq2, Catsper1, Cbln1, Cbln3, CCL3L3, Cd300a, Cd37, Cdc42bpa,
Cdc42ep4, Cdh15, Celsr1, Cep295nl, Cep72, Cep76, Cercam, Chd7, Cherp, Chn2, Clec16a, Cnksr3, Col18a1, Coro2b, Creg1, Cxcr1, Cyth3, Dgkd, Dgkk, Dnajc3, Dnm3, Dpf3, Dusp10, Dusp5, Ebf1,
En2, Erc1, Etv4, Exph5, Fabp2, Fam107a, Fam107b, Fam117a, Fgf7, Fkbp5, Foxa2, Foxh1, Foxp3, Foxp4, Frs2, Fshr, Fzd7, Gabra6, Galnt13, Gdf10, Gfm2, Gipc2, Git2, Gja5, Gng13,
Gpr142, Gpr33, Gpr63, Gprc5c, Grid2, Grin2c, Grm4, H4c16, Hbegf, Hepacam, Hif3a, Hipk2, Hk2, Hopx, Hsd11b1, Htr1b, Dap, Icmt, Iglon5, Il16, Il2rb, Impdh1, Inpp5b, Isx, Itpripl2,
Kcnc1, Kcnk1, Kcnk10, Kcnt1, KIAA0247, KIAA2026, Kitl, Klk4, Lfng, Lgi4, Lgr4, Lgr6, Lhpp, Lhx1, Lin7a, Lnx2, LOC100507656, Lrrc18, Lrrc32, Lta, Ltbp2, Man2a2, Marchf4, Max, Mesp2,
Metrn, Mmp24, Mmp25, Mnat1, MORC2, Mpeg1, Mpp7, Mpzl1, Ms4a13, Mtus1, Mybpc3, Myod1, Nat8b-ps, Nbr1, Neurod1, Nfatc4, Nfe2, Nfia, Nherf1, Nobox, Nrtn, Ntn1, Odf2, Opn3, Or51b6,
Otog, P2ry6, Paqr6, Patl1, Pax3, Pax6, Pcdhga8, Pcdhgc3, Pcgf2, Pcp2, Pcsk6, Pde5a, Pelp1, Pepd, Pex10, Phc2, Pim1, Pitpnm1, Piwil4, Pkp3, Pla2g2e, Pla2g2f, Plxdc1, Pomc, Pou5f1,
Ppp6r2, Prag1, Prdm16, Prex2, Prpf38b, Psd2, Pspc1, Ptch1, Ptpn22, Ptprb, Ptprm, Ptprr, Ptprz1, Pxk, Pycr1, Rab43, Rasal3, Rbm20, Rdh11, Reln, Rgl3, Rnf19b, Rnf43, Rprd1b, Rps6ka1,
Rtel1, Rundc3b, Sebox, Selenom, Serpinb9, Ski, Slc16a11, Slc1a6, Slc20a2, Slc22a4, Slc35c1, Slc4a4, Slc9a3, Slc9a5, Smarcd2, Smc1b, Snai1, Snai2, Sned1, Snrk, Sox14, Sox6, Sp7, Specc1, Sphk2,
Srgap2, St3gal2, St8sia2, Stap2, Stk17b, Strc, Strn3, Syne1, Syvn1, Tbl1x, Tbx10, Tcof1, Tex13a, Tex261, Them4, Timp4, Tjp2, Tmem109, Tmem145, Tmem154, Tmem174, Tmem177, Tmem234, Tmem89, Tmem91,
Tnc, Tor3a, Trim3, Triobp, Trpc3, Ttll5, Ubn2, Ubox5, Unk, Vim, Vwa5b1, Wiz, Wnt3, Wscd2, Zbtb46, Zfp219, Zfp36l1, Zfp488, Zfp687, Zfp82, Zfp846, Zhx3, Zic1, Zic2, Zmiz1,
ZNF717

Down-regulated or lower (300):
Abcd1, Actr10, Agpat4, Akap11, Akt1, Alg5, Amotl1, Anapc2, Anapc5, Ankrd10, Ankrd11, Ap2m1, Apc, Apc2, Hap1, Arf5, Arhgap27, Atg5, Atp13a2, Atp5mf, Atp6v1a, Atp6v1h, Atp8b2, Atxn7l3, Begain,
Bhlhb9, Bin1, Blvra, Bmpr2, Bpgm, Bscl2, Btrc, Cab39, Cacna1b, Cacna1h, Cacna2d1, Cacnb3, Capn7, Carmil3, Ccdc124, Cd200, Cdh13, Cdk9, Cdkn2c, Cer1, Chd5, Chrm3, Chrna2, Chrna7, Chst1,
Cmas, Col16a1, Copg2, Cops6, Cox19, Cox4i1, Cox7a2l, Cpne6, Cpsf2, Creg2, Crtac1, Csmd3, Csnk1e, Cspg5, Cstf2, Ctif, Dbnl, Ddhd1, Ddx39a, Dennd1b, Cit, Dhx9, Dpysl2, Dpysl5, Drc3,
Dynll1, Eif3d, Eipr1, Elavl2, Elp3, Eml2, Enah, Enpp5, Erh, Erlin1, Etnk1, Evl, Exosc5, FAM127C, Fam171b, Fam50a, Fam98c, Fbxl2, Fbxo25, Fbxo3, Fcho1, Fdps, Flot2, Fscn1, Fsd1,
Fstl5, Fto, Gabra3, Galntl6, Gan, Gpc1, Grin3a, Gtpbp4, H2az1, Hdac11, Hdac3, Hectd2, Hirip3, Hk1, HMP19, Hsd17b11, Hsf4, Hsph1, Htt, Ica1l, Ids, Insyn2a, Ipo4, Irx3, Iscu,
Jam3, Keap1, Kif1a, Mpp1, Klhdc8a, L1cam, Lrp3, Lrrc7, Lta4h, Ly6h, Map6d1, Mapk11, Mapk8ip3, Marcksl1, Matk, Mest, Mmachc, Mospd3, Pfn2, Mycbp2, Nap1l2, Necab2, Nfrkb, Nicn1, Nipal3,
Nme5, Nol6, Nop56, Nova1, Nrsn1, Nsfl1c, Nsun2, Ntpcr, Nxf1, Nxph1, Olfm2, Oprl1, Oscp1, Pafah1b2, Paip2, Pam, Pcdh11x, Pcsk1n, Pdlim7, Pfdn5, Pgrmc1, Phf12, Pink1, Pip4p1, Pld3,
Plekhb2, Ppia, Prkacb, Prkar1b, Prmt1, Psma6, Psma7, Psmd1, Ptprn, Rab27b, Rab2a, Rab3c, Ralyl, Ran, Rars1, Rasa1, Rasgrf1, Rasgrf2, Rcan2, Rcn2, Rdx, Reep5, Resp18, Rgs17, Rgs4,
Rhob, Rnf168, Snurf, Robo1, Rpl10, Rpl15, Rpl23, Rpl27a, Rpl35a, Rpl37a, Rpl5, Rpl6, Rpl7a, Rpl8, Rps11, Rps16, Rps23, Rps28, Rps6, Rps8, Rtn3, Rufy2, S100pbp, Sart3, Scarb2,
Scoc, Sec61a2, Sez6l2, Sgsm1, Sh3glb2, Shoc2, Slc22a17, Slc25a11, Slc25a12, Slc30a9, Slc6a7, Smurf1, Snapc1, Snca, Sntg1, Sod1, Spin1, Srp72, St8sia3, Stard3nl, Stard4, Stau2, Stip1, Stmn1, Stx16,
Stx7, Stxbp6, Sumo1, Swi5, Syngr3, Tbc1d14, Tcea2, Tceal6, Tceal9, Tdrd7, Tfcp2, Thap4, Tmem126a, Tmem179, Tmx4, Tor1aip2, Tppp, Trerf1, Trex1, Tro, Trp53bp1, Tsen34, Tsn, Tsr2, Ttc3,
Tubb2a, Txndc5, Ube2n, Ube2o, Ube3a, Ubr4, Uchl1, Ugdh, Uqcrc1, Usp11, Usp14, Vcp, Vgf, Vstm2b, Wdr35, Wdr47, Wdr6, Ylpm1, Zbtb1, Zcchc12, Zdbf2, Zfp365, Zfyve16, ZNF483, Zswim6
